Organism: Mus musculus (genes given as human orthologs)
Source: Harmonizome dataset MPO Gene-Phenotype Associations
Set type: phenotype
Association: gene-phenotype associations from phenotyping studies of knockout mice
Measurement: association by various assays depending on phenotype

Genes (96):
ARSG CLCN3 ESR2 TRIB2 COL4A1 MGAT5B SERPINE2 IL6ST CANX ACP2 SIM1 SPI1 PI4K2A GBA1 CAV1 APP IL6 TLR2 TK2 FA2H FOXJ1 CLCN7 PEA15 AGA ABCD1
CERS1 DRD2 ATRN MGRN1 SNTA1 HAX1 NTRK2 ATP1A3 LIF ALS2 HPRT1 KCNA1 PSAP DCR ASPA GALC EN1 ATR EIF2B5 PRKAB1 CNTNAP2 GFAP PRNP CD81 VPS54
PLP1 FIG4 GJC2 MT3 ERCC8 HSD17B4 NPC1 CP ABCD2 HTRA2 VAC14 INS PTPN6 ERCC6 CBS VIM HTT VEGFA CADM1 MFSD8 CLN6 ARSA CNTF HFE FSHR
PPT1 SCYL1 DNAI1 KCNQ3 COQ9 NDUFS4 ERCC2 LDLR LTN1 ID4 TSPAN2 SUMF1 LIFR POU3F2 SLC4A3 PDGFB GRN SMPD3 BRAF HSF1 NFE2L2

Gene list: abnormal astrocyte morphology
any structural anomaly of the large neuroglial (macroglial) cells in the central nervous system - the largest and most numerous neuroglial cells in the brain and spinal cord; astrocytes are irregularly shaped with many long processes, including those with 'end feet' which form the glial (limiting) membrane and directly and indirectly contribute to the blood-brain barrier; astrocytes regulate the extracellular ionic and chemical environment, and 'reactive astrocytes' (along with microglia) respond to injury (Mammalian Phenotype Ontology, MP_0002182)
Link: http://www.informatics.jax.org/searches/Phat.cgi?id=MP:0002182
